cohesin complex
Sus scrofa, Gene Ontology annotations

A protein complex that is required for sister chromatid cohesion in eukaryotes. The cohesin complex forms a molecular ring complex, and is composed of structural maintenance of chromosomes (SMC) and kleisin proteins. For example, in yeast, the complex is composed of the SMC proteins Smc1p and Smc3p, and the kleisin protein Scc1p. In vertebrates, the complex is composed of the SMC1 (SMC1A or SMC1B) and SMC3 heterodimer attached via their hinge domains to a kleisin (RAD21, REC8 or RAD21L) which links them, and one STAG protein (STAG1, STAG2 or STAG3).

Identifier: GO:0008278
Synonyms: SMC/kleisin ring complex
Parent terms: is a protein-containing complex; part of chromosome
Child terms with annotated genes: mitotic cohesin complex (5); meiotic cohesin complex (6)
Aspect: cellular component
Evidence codes: IBA biological aspect of ancestor; IEA electronic annotation

Genes annotated directly (2):
- STAG1 (STAG1 cohesin complex component): part of, IBA; IEA
- STAG2 (STAG2 cohesin complex component): part of, IBA; IEA

Genes annotated directly: part of, IEA (6):
RAD21 REC8 SMC1A SMC1B SMC3 STAG3

Further genes annotated to more specific terms (2):
SGO1, SGO2
